Organism: Homo sapiens
Source: miEAA, miRPathDB Reactome mature

microRNAs (1):
- hsa-miR-124-3p

microRNA set: Beta oxidation of lauroyl-CoA to decanoyl-CoA-CoA
